# protein localization to chromatin

Organism: Canis lupus familiaris
Source: Gene Ontology annotations
Aspect: biological process
Evidence codes: IEA electronic annotation; ISS sequence or structural similarity

Any process in which a protein is transported to, or maintained at, a part of a chromosome that is organized into chromatin.

Genes annotated directly (1):
- BRD2 (bromodomain containing 2): involved in, ISS; IEA

Genes annotated directly: involved in, IEA (16):
APLF CHMP7 ESR1 HLTF INTS8 LEF1 LEMD2 MCM9 PARP1 PLK1 RAD21 TNRC18 TONSL UHRF1 WAPL ZMYND8

Further genes annotated to more specific terms (4):
CBX5 LOC119874747 PPHLN1 TASOR

Identifier: GO:0071168
Synonyms: protein localisation to chromatin
Parent terms: is a protein localization to chromosome
Child terms with annotated genes: protein localization to heterochromatin (4)
